Organism: Mus musculus
Source: Alliance of Genome Resources curated wild-type expression
Aspect: anatomical structure

Genes expressed here (8):
- Sema6a (sema domain, transmembrane domain (TM), and cytoplasmic domain, (semaphorin) 6A): (TS28, RNA in situ) PMID:19063725
- Smarcd3 (SWI/SNF related BAF chromatin remodeling complex subunit D3): (TS28, RNA in situ) PMID:14701856
- Plxna4 (plexin A4): (TS28, RNA in situ) PMID:19063725
- Elmo2 (engulfment and cell motility 2): (TS28, RNA in situ) PMID:31521773
- Elmo1 (engulfment and cell motility 1): (TS28, RNA in situ) PMID:31521773
- Socs2 (suppressor of cytokine signaling 2): (TS28, RNA in situ) PMID:10867663
- Plxna2 (plexin A2): (TS28, RNA in situ) PMID:19063725
- Kmt5b (lysine methyltransferase 5B): (TS28, RNA in situ) PMID:36897941

Structure: secondary motor cortex
Identifier: EMAPA:38069
Parent terms: part of frontal cortex
